PMC7398168-JEM 20191779 TableS5.docx-0-Table S5 Genes That Are Associated With Ribosomal Biogenesis Among The 500 Up-Regulated Genes
Homo sapiens, Enrichr library Rummagene signatures

Study: PMC7398168
Set type: gene sets mined from supplementary tables of open-access papers
Resource: https://rummagene.com/

Labelled up (26):
EIF3B, EIF3K, FAU, IMP3, MRPL11, MRPL12, MRPL23, MRPL27, MRPL32, MRPS11, MRPS12, MRPS2, MRPS5, MRPS7, NOP10, POP5, RPL18, RPL21, RPL22, RPL27, RPL28, RPL35A, RPL38, RPLP1, RPS15,
WDR18
